TMEM132C
Homo sapiens, miEAA, miRTarBase mature

microRNAs (15):
hsa-miR-1184, hsa-miR-141-5p, hsa-miR-1976, hsa-miR-335-5p, hsa-miR-4269, hsa-miR-4514, hsa-miR-4691-5p, hsa-miR-4692, hsa-miR-4742-5p, hsa-miR-5193, hsa-miR-660-3p, hsa-miR-6715b-5p, hsa-miR-6749-3p, hsa-miR-6792-3p, hsa-miR-7156-3p
